primary microcephaly
Xenopus laevis, Alliance of Genome Resources disease annotations

A microcephaly characterized by microcephaly present at birth, where the brain is small but has normal architecture, and nonprogressive mental retardation.

Identifier: DOID:0070297
Parent terms: is a microcephaly
Child terms with annotated genes: autosomal dominant primary microcephaly (6); autosomal recessive primary microcephaly (45)
Evidence codes: IEA electronic annotation

Associated genes (2):
- cit.S (citron rho-interacting serine/threonine kinase S homeolog): implicated via orthology, IEA based on CIT (Hsa)
- cit.L (citron rho-interacting serine/threonine kinase L homeolog): implicated via orthology, IEA based on CIT (Hsa)

Further genes annotated to more specific terms (49):
cdk4.S rrp7a.L lmnb1.S wdfy3.S pdcd6ip.L sass6.2.L wdr62.L trappc14.S cdk5rap2.L mcph1.L lmnb2.L copb2.L znf335.S cep152.L phc1.S copb2.S trappc14.L aspm.L lmnb2.S kif14l.S nup37.L ncaph.L ncaph.S kif14.L cpapp.S
stil.L knl1.S cdk6.S kif14l.L cenpe.L phc1.L cep135.L lmnb1.L rrp7a.S cenpe.S mfsd2a.S mfsd2a.L sass6.L wdfy3.L cpap.L mcph1.S bub1.L ncapd3.L cep152.S ankle2.S znf335.L ankle2.L cdk6.L ncapd2.S
